Organism: Homo sapiens
Source: miEAA, miRPathDB Reactome mature

microRNAs (1):
hsa-miR-4641

microRNA set: Glutamate Neurotransmitter Release Cycle
